Disease: isolated cleft palate
Species: Homo sapiens
Database: Alliance of Genome Resources disease annotations
Description: A cleft palate seen as an isolated malformation, distinct from cleft lip with or without cleft palate.
Identifier: DOID:0110213
Synonyms: isolated cleft palate, and mental retardation
Parent terms: is a intellectual disability; is a cleft palate
Evidence codes: IEA electronic annotation

Associated genes (1):
- SATB2 (SATB homeobox 2): implicated via orthology, IEA based on Satb2 (Mmu)
